blepharoptosis
Mus musculus, Mouse Genome Informatics, Mammalian Phenotype annotations of single-gene genotypes

ptosis, drooping eyelids

Identifier: MP:0001344
Synonyms: drooping eye lids; drooping eyelids; palpebraoptosis; ptosis; ptosis of the eye
Parent terms: is a abnormal eyelid morphology

Genes whose perturbation gives this phenotype (22):
- Elp1 (elongator complex protein 1): Elp1<tm1.2Id>/Elp1<tm1.2Id> PMID:22922231; Elp1<tm1.1Id>/Elp1<tm1.2Id> PMID:22922231
- Dst (dystonin): Dst<Tg4>/Dst<Tg4> PMID:24381311
- Gfra3 (glial cell line derived neurotrophic factor family receptor alpha 3): Gfra3<tm1Hmd>/Gfra3<tm1Hmd> PMID:10482239; Gfra3<tm1Jmi>/Gfra3<tm1Jmi> PMID:12160745; Gfra3<tm1Wss>/Gfra3<tm1Wss> PMID:15204970
- Ntrk1 (neurotrophic tyrosine kinase, receptor, type 1): Ntrk1<tm1Bbd>/Ntrk1<tm1Bbd> PMID:8145823; Ntrk1<em1Krvl>/Ntrk1<em1Krvl> PMID:36730190
- Artn (artemin): Artn<tm1Jmi>/Artn<tm1Jmi> PMID:12160745
- Efemp2 (epidermal growth factor-containing fibulin-like extracellular matrix protein 2): Efemp2<tm1.1Chu>/Efemp2<tm1.1Chu> PMID:26178373
- Acta1 (actin alpha 1, skeletal muscle): Acta1<tm1Hrd>/Acta1<+> PMID:22067542
- Kif21a (kinesin family member 21A): Kif21a<tm1.1Ece>/Kif21a<+> PMID:24656932; Kif21a<tm1.1Ece>/Kif21a<tm1.1Ece> PMID:24656932
- Egr3 (early growth response 3): Egr3<tm1Jmi>/Egr3<tm1Jmi> PMID:9731539
- Ddc (dopa decarboxylase): Ddc<tm1.1Nwlh>/Ddc<tm1.1Nwlh> PMID:23275025
- Map1b (microtubule-associated protein 1B): Map1b<tm1Prop>/Map1b<tm1Prop> PMID:24656932
- Arb2a (ARB2 cotranscriptional regulator A): Arb2a<Tg(Tyr)TpNpin>/Arb2a<Tg(Tyr)TpNpin> PMID:29311329
- Ndufs4 (NADH:ubiquinone oxidoreductase core subunit S4): Ndufs4<tm1.1Rpa>/Ndufs4<tm1.1Rpa> PMID:20534480
- Stambp (STAM binding protein): Stambp<tm1Sug>/Stambp<tm1Sug> PMID:11713295
- Gfra2 (glial cell line derived neurotrophic factor family receptor alpha 2): Gfra2<tm1Msa>/Gfra2<tm1Msa> PMID:10069331
- Foxc2 (forkhead box C2): Foxc2<tm1Miu>/Foxc2<+> PMID:12719382
- Ngf (nerve growth factor): Ngf<tm1Gne>/Ngf<tm1Gne> PMID:8137419
- Nrtn (neurturin): Nrtn<tm1Jmi>/Nrtn<tm1Jmi> PMID:10069332
- Dbh (dopamine beta hydroxylase): Dbh<tm1Rpa>/Dbh<tm1Rpa> PMID:7715704
- Atxn7 (ataxin 7): Atxn7<tm1Hzo>/Atxn7<+> PMID:12575948; Atxn7<tm1Hzo>/Atxn7<+> PMID:22002997
- Kat2a (K(lysine) acetyltransferase 2A): Kat2a<tm1Roth>/Kat2a<tm3Roth> PMID:18330926
- Neb (nebulin): Neb<tm1Slbt>/Neb<tm1Slbt> PMID:16902413
